microRNA set: GO0051216 cartilage development
Species: Rattus norvegicus
Database: miEAA, miRWalk GO mature

microRNAs (5):
rno-miR-499-5p, rno-miR-200a-3p, rno-miR-200c-3p, rno-miR-429, rno-miR-200b-3p
